Organism: Homo sapiens
Source: Harmonizome dataset Klijn et al., Nat. Biotechnol., 2015 Cell Line Gene Expression Profiles
Set type: cell line
Association: gene-cell line associations by differential expression of gene across cell lines
Measurement: gene expression by RNA-seq

High expression (1137):
CHMP1B, GNAL, MPPE1, EXO1, ZNF571-AS1, HEATR5A, FANCM, ZNF221, ZNF304, TGIF2-RAB5IF, LOC100379224, RAB5IF, ZNF814, ZNF112, TAF1, ZNF224, DNAJC25, UBA3, CPLANE1, IPPK, LOC100129033, ZNF616, FERMT2, WWC2, RBBP5,
TTC3P1, YY1, TLK1, IMPA2, IL15, CENPQ, ZNF417, ATG14, ZNF530, ZNF223, ZNF578, SEC22C, PTP4A1, PPP4R2, RAD23B, AURKA, COL12A1, GPR135, ZNF17, GMFB, ZNF222, ZNF329, ZNF497, OPN3, MRPS5,
ZNF283, EEIG2, LOC100131691, LOC100128908, MYLK3, H3C2, CENPBD2P, ZNF404, TMF1, ZNF235, VN1R1, ZNF584, RBM23, MSL3B, ZNF714, CHML, LOC644762, ZNF225, HSPA2, CENPI, IQGAP1, LOC100506634, ULK4, SNHG10, KMO,
ZNF615, ZNF350, PIK3C2B, ZNF649, NGDN, C18orf54, SLC25A27, ZNF134, ZNF45, ZC3H14, ZNF841, MLH1, BAG2, TDP2, APOO, PARP2, SLC38A6, NSUN3, ZNF772, IRGQ, ZSCAN22, PPP1R15B, TOGARAM1, SLC22A5, ZNF180,
ZNF416, AHI1, ZNF738, ABCG2, LINC01560, PDHA1, ZNF181, ZNF226, TOX4, ZNF230, TAF1L, RDX, ZNF587B, METTL3, MED6, ZNF284, GUSBP1, ZNF585B, FKTN, RTRAF, PAPOLA, ZNF493, PTGR2, SCARNA15, SH2D4A,
FKBP3, ZNF559, ZNF155, G2E3, CHD2, ZNF234, EIF2S1, MRPS11, AP5M1, CRTC3, ACSBG2, SIX5, ZNF211, SPTSSA, ZNF547, GPATCH2L, KTN1, LOC728613, STYX, ZNF200, SEC23A, AKR1C3, ITPR1, NQO2, KIF3B,
ENKUR, BCO2, LITATS1, ZNF605, BRMS1L, GTF2E1, ZNF780A, FBXO36, ZNF674-AS1, SPATA32, CUL4B, ZNF302, CPS1, ZNF610, EPM2AIP1, FAM199X, CLIP1, BAG5, ZSCAN5A, ZNF274, FAAP24, ZNF91, SCFD1, CATIP, ZNF607,
ZNF836, ZNF548, ERVK3-1, MFF, ELOVL5, SMC2, C1GALT1C1, BOD1L1, PLS3, METTL17, ZNF614, NABP1, ZNF726, STARD7, ZNF93, ZBTB35, ZFP30, LOC100507554, ZNF28, ZNF260, IQCN, EIF5, SAMD15, KIF4A, LINC01530,
WWC3, DLGAP5, GORASP1, JKAMP, ACTR10, ZNF567, ZNF85, PSMA4, ZNF876P, ZNF480, PTPN11, CHM, TTLL5, LOC100506870, ZNF506, GLA, EIF1B, PTS, H2AC17, AKAP5, ZNF732, ZBTB1, ZNF432, PTGR1, SMAD2,
BTBD1, ZNF551, AFG2A, FAM20B, SYCP2, MIR3936HG, MCM3AP-AS1, EXOC5, AREL1, KIAA0319, MRPL46, TMLHE, PLAA, RAB18, FDX1, HCCS, KCTD15, SLFNL1, CAAP1, PC, ZKSCAN8P1, ZNF613, SEC22B, ZNF585A, ZNF2,
AOC2, ZNF566, COL5A2, ZNF780B, SHQ1, ZNF419, LOC286437, SETD3, ZNF573, NEMF, PCDHB13, TIMM9, KLHDC2, CPSF2, VTN, PRC1, PPP2R5E, LRR1, PRP4K, PTPDC1, PDE8A, NDUFA1, CCDC175, KYAT1, PEPD,
ZNF761, MORF4L1, SANBR, ZNF146, DROSHA, SUPT16H, AOC3, PNN, DTWD1, SUCLG2, GLT8D2, TEAD1, ZNF765, OPA3, NUP155, SNHG21, RLIM, LINC00667, UBE2M, MCM3AP, AKR1B1, ZNF431, PDCL, ATG16L1, AP4E1,
ZNF778, ZNF599, LIMA1, SLC16A4, ELMO2, SOCS4, C14orf119, L3HYPDH, CCDC150, DGKD, UNC50, CDKL5, WAC, MESD, C5orf34, TLE2, DLGAP1-AS1, ZFR, EID3, PSMC6, PDCD6, CENPBD1P, PHF3, FCF1, ASIC3,
TCEAL9, EOGT, TTC33, SYCE2, CFAP57, AJUBA, ZNF544, MMUT, RAPGEF2, ZNF681, NPR1, NBEAL1, ABHD4, SRXN1, WDR48, TMEM267, TMEM260, TRAPPC2B, KASH5, PRX, GON7, ARFGEF2, ZNF805, DLST, PNMA1,
DNAAF4, HIGD1A, NDUFB1, USP14, FBXO43, CWF19L2, H2AC13, LOC220729, AMDHD1, MTRNR2L8, FBXW7, TIGD1, HOXC6, GEMIN2, PHLDB2, ZNF233, HECTD1, TIMM17A, ZNF461, GOLGA5, PTPN21, ZNF529, PLEKHA8P1, CACNA1G, BTBD3,
ZNF140, AGFG1, NLN, HTATIP2, A1BG-AS1, LOC100268168, ZNF571, SPACA6, ZNF594, KDM6A, ZNF749, COL4A4, IFT74, PGD, CENPN, IPO11, C15orf40, CEBPB, DDX49, LY6G5B, ZSCAN5B, PRC1-AS1, ZKSCAN3, GPATCH1, TRIP11,
NRDC, OGFRL1, PPIG, H4C8, LAS1L, ZNF813, SNRNP200, ZNF527, ARPC5, ALG13, PCNX4, COQ6, LOC728752, PDE8B, KIF5B, ZNF708, SNAPC1, SYT15, STAG3, UQCRFS1, PLD3, AMMECR1L, NIPSNAP3A, USP9X, NRDE2,
RPE, TLE4, NR4A3, ATMIN, PRPF39, NAMPT, ASNSD1, PEG10, PAK1IP1, GATB, RHOB, FAM161B, FUNDC2, ATP6V1G1, CSRP1, EID2B, HNRNPH2, LMAN2L, COA6, NEK10, ZNF550, SRP54, RPSA2, FBXO46, ADH5,
AQR, PRIM2, KRT10-AS1, TUFT1, BBOF1, SCAND2P, ZNF100, ZNF845, POLQ, NAA30, CCER2, RBM39, HACD1, SLC11A1, ZNF773, NRAV, NCOA3, RPL14, KTN1-AS1, NVL, KLHL31, VTI1B, ST20, SLC25A43, CLBA1,
PAIP1, ZNF264, JAKMIP3, COX5B, DDX3X, ZNF23, CDC42BPB, ZSCAN16-AS1, ZNF525, TMED10, CLDND2, RAB23, ZNF565, ZNF587, ALKBH1, RPL36A-HNRNPH2, LOC100272217, EID2, CHURC1, HPD, CMC4, WDHD1, CMC2, EFCAB11, MAP3K20,
ZNF410, RHOBTB1, SPAG16, ZNF30, ZNF718, DNAH10, DPM1, ZNF254, ZNF514, HSDL2, SCARNA13, CETN2, MPP3, WHRN, NDUFS1, H2BC17, AURKAP1, NUAK2, SNORD52, ZNF383, MCTS1, SNAI1, PISD, NFS1, RABL3,
IRS1, PPP4R3A, ZNF14, ZNF227, TPD52L1, NR2C2AP, SLA2, HDGFL3, ZDHHC11, MYPOP, TNPO1, ZNF808, H2BC7, ACP4, ZNF559-ZNF177, SGO2, ZNF420, NFYB, NDUFA10, LOC648987, TARDBP, METTL8, MTCP1, ALDH9A1, PPP2R1A,
ATP2B1-AS1, PSMB5, TMEM14A, LRRC58, FANCI, PGM2L1, SMC1B, CEP128, SARM1, ZNF875, DSN1, MOCS3, MORF4L2, MAPK1IP1L, PFDN6, SAP25, DCUN1D4, NQO1, GALNS, FH, RHOV, DMAC2, H2BC8, RNR2, ALG2,
TBC1D13, ZNF468, GCLC, GSPT1, YJEFN3, H1-2, H2AC11, IGFBP3, WDR62, LOC654841, GNG13, NPR3, MTERF2, NUDT19, ATP2B1, TMEM203, IFT81, POP4, NEK1, FAM177A1, FTCD, ZNF701, ZNF576, CD2AP, ZNF426,
JUND, FBXO9, POFUT1, POMT2, WASH7P, CARMIL1, RAMAC, ZNF320, PDE4B, NCK1, ZEB1-AS1, MAP3K20-AS1, LINC00630, B9D2, KLHL28, FANCC, CSGALNACT1, CLMP, PPP2R5C, PAF1, ROPN1L, APEX1, PTENP1, PLEKHM3, ANKRD42,
DCAF5, CENPP, PSMA3, NDUFB4, DNTTIP2, TFE3, SUMO3, PEX11G, MIMS1, WDR73, DAB2, UBE2A, MAP3K14-AS1, LRRFIP2, H2BC15, ZMYND11, ARID4A, ZFP14, FUBP3, NUP50-DT, GNAI1, TIMM8A, ZNF75A, TIGD7, SOWAHC,
PEX11A, CKMT2-AS1, DTD2, DUSP2, SLC6A16, TMEM138, ZNF558, PWP1, BBS12, TRMT5, ZNF41, MOSPD2, MALSU1, NEK11, ERCC6L2-AS1, TIMM21, PIP4P1, BRCC3, LOC100129781, ANXA2R, PRICKLE4, ZNF675, TXNRD1, NKTR, PROX2,
LRRC37A6P, RND3, ZNF776, THAP8, ZMAT3, G6PD, MRPS30, CNN1, OSGIN1, LOC100506639, ADCK1, DET1, CHMP4A, ZNF430, ZNF622, PPP1R10, CDK5RAP1, HSF2BP, THOC1, NEIL3, COX16, RPP40, PAPPA, CD99P1, MTMR2,
LOC100507487, ATP11A, PCDHB14, LINC01278, PPIEL, SPPL2A, NCKAP1, LTB4R, GPRASP3, SYNJ2BP-COX16, ZNF770, BEX3, ATL1, NOXRED1, NFIL3, DYNC2I1, XRCC1, PSMA6, ZNF846, LINC00921, RBM25, ZNF507, TGFBR1, EXOC3-AS1, EGLN2,
HDGF, U2AF1L4, MNAT1, LOC100128077, SYNM, TGFB2, PLIN4, EPHX1, H3C10, TM9SF1, QPCTL, FAM156A, GSTA4, AK7, FOXRED2, PSMD7, ZFYVE26, SIK1, UBQLN1, H2AC15, JDP2, YWHAB, IPO5P1, GDAP2, DNAJC13,
SYNJ1, IGF1R, H2BC6, ZNF699, OGT, ZBED5-AS1, CEMIP2, LINC00663, ATP6AP2, TRIM6, HACD2, TSSK4, TOMM40, GAN, NUP153, NKAP, PSMD1, H2BC5, COG7, MFAP3L, EIF3K, OBSCN, ZNF8, FBXO28, DENND5B,
WFDC21P, GSEC, GNPNAT1, MTPAP, GEMIN2P2, LOC100507316, OIP5, ZNF552, GOLGA3, CDYL, ACOT13, FANCB, ABITRAM, ZSCAN12, RAD21, LYSET, UBE2MP1, GCSH, SPATA7, SYNJ2BP, RBM42, PHF20, TBCE, TOR1A, UBA2,
LOC100130950, GYG2, ZNF137P, CDKL1, CCZ1B, ADGRG2, ZNF880, SNHG17, COL4A3, MAP1A, INIP, BLOC1S3, INTU, ORC6, TRIM16L, RFESD, OXSR1, METTL4, DCAF13P3, PSMD10, C8orf33, CXXC1, ZCCHC14, IFT43, JADE3,
FAM217B, LOC100293044, DHX16, ISCA1, C9orf40, CPED1, TDP1, H2BC18, PDS5A, TMCC1-DT, ZNF177, LOC100506473, C6orf62, GUSBP4, NR4A2, SNTA1, NORAD, IGFBP4, LOC100506551, WDR41, EFHC1, MT-ND5, CCND3, LZIC, SEPTIN2,
MAPRE1, MIS18A, LOC401052, PPM1A, TFAP2A, CCAR1, SMG9, ATP5MJ, BZW2, PVR, POLR1HASP, TSC22D1, ZNF324, POLI, DNHD1, USF3, SHCBP1, NGRN, CILP2, ZFR2, H2BC20P, ST20-MTHFS, H2BC11, MBTPS2, AMER1,
RP2, DHRSX, C1QTNF12, ECI2, H2BC4, POLE2, MTRNR2L2, TRIP12, RICTOR, UBE2C, GRAMD1B, VIPAS39, ENAH, DHRS2, LYPD3, RAB2B, MIR1914, MMADHC, ARL6IP5, STXBP5L, TAX1BP1, ARL13B, STAM2, WDR53, SLC46A1,
C14orf93, NEDD8, MAP7, SLC35F5, TTC8, PDE4D, SERTAD3, E2F3, MAP4K5, TTN-AS1, KIF4B, IFT54, MZF1, HDAC8, PPP1R11, ABCA1, NKAPP1, ZNF26, SEL1L, ICE1, TMEM220, MEIOB, H3C4, UBE3B, FKBPL,
H2BC12, PSENEN, SNIP1, COA5, WDR12, COMMD9, TSPAN18, GNRH1, CFAP157, BPHL, CYP1B1, RAB4B-EGLN2, ASXL1, TTC23, DAD1, CENPL, MAP3K15, PITPNA-AS1, LOC100506922, HUWE1, MTF1, ZBTB41, ITSN1, ZNF680, RYBP,
GPR156, CCDC77, PXDC1, RIC8A, ZNF702P, SCIMP, OSGEP, LOC642852, DSTYK, FAHD2A, WDR44, SGPP1, URI1, CALM1, CUL2, ZNF621, SLC26A2, TRAPPC13, TENT4A, PRPF40A, UNKL, EPAS1, ZNF132, CLPTM1L, LCAT,
CPEB2, PLCB4, KIF14, VAMP7, MBD5, BLVRB, MGST1, LOC100288778, CCNT2, ZNF322, IFT22, JAK1, FAM86B3P, ANO6, SEC11A, MEIOC, TSLIG2, PCNX1, SNORA72, CDK5RAP2, PIGX, BTNL9, ENTPD3-AS1, CENPE, RARS1,
HIF1A, ANAPC7, SLC39A8, H4C5, TMEM223, SLC39A10, CYB561A3, ELP1, VCPKMT, RALGAPB, EBLN2, LOC100506282, KARS1, ZNF850, SLC22A4, MYADML2, LOC100507217, LRIF1, ENTPD5, TOR1B, CREG1, MTHFD1, PLOD2, CCDC13, LINS1,
FNDC5, SLC39A7, DNAH7, EFCAB12, MTHFS, MGST3, HDLBP, UQCRB, MAFK, BOLA2, DNAH3, LOC399900, CCDC7, NOMO1, PXMP4, MIR647, PSMC1, TEX56P, FAM168B, CHRNA5, CUL5, LINC01011, ZNF671, DNAJB7, SLC25A5,
BDNF-AS, NSUN2, OSBPL11, DPY19L4, CTNNB1, STAC2, GSK3B, RHBDL1, CABYR, ERCC4, MIS18BP1, BORCS8, INTS6, SOS2, ZFYVE28, DDX24, NOL3, DEGS1, CDKN3, LOC286367, MAGED1, GTF2A1, ZNF268, ACTR6, BTD,
TOGARAM2, MAPKAPK5, REV1, CNIH1, FBXW2, SDHAP3, CDC73, LOC643072, DRC9, ERCC8, BANP, CRY1, ZNF674, HHIPL2, RNF32-DT, HSPA1L, ZBED1, RIMOC1, SRSF5, MIR4743, MSL3, DNAAF8, SAPCD1, CASTOR3P, GOLGA4,
ZNF586, MGA, BCL6B, CUL3, DLGAP1-AS2, LINC00662, LINC02901, CAPN7, USP6, TOMM20L, ZW10, MTRNR2L1, ZNF175, MRPL50, SLC7A11, ENO3, FAM120A, PIR, SIRT5, NAPG, ZNF10, NEDD8-MDP1, ZNF684, VPS52, DHRS4L1,
COQ9, HAT1, PUM3, SEPTIN10, ENDOV, SDHD, NCOA7, SH3BP5, CINP, COPS4, ASPH, SOD1

Low expression (463):
RSAD1, RPAP2, FASN, UBE2O, PLCXD1, ARAP1, BTBD8, HLA-L, EDF1, DCXR, PRKRA, PLK3, PKN1, LRRC37A2, TECTA, MYH16, RASA4, DUS1L, ARAP1-AS2, IKBKE-AS1, TMEM200B, TWF2, CLYBL, CLEC4A, APEH,
PRMT2IP, PYCR2, TIAM2, STK11, CLEC2D, TLL2, SCAP, BTBD9, ADCK2, ABRACL, PPP1R27, RBM44, C6orf52, EPB41, SLCO4A1-AS1, GMDS, GALNT7, C2orf81, LIMK1, MAPKAPK3, PAQR8, CHID1, MFSD2A, SLIT1, CCNI2,
MOGS, IL17D, SH3GLB2, SLC25A41, ASPSCR1, ARHGDIA, CERS6, PTPN23, BCR, PIK3R1, TECR, FBXW4P1, SLC25A22, TMEM150C, RFNG, RGS14, ITPKA, IRF5, SLC12A9, GCGR, SMARCD2, FPGS, CPNE5, MYO18A, PRKD2,
SLC68A1, MPND, H4C3, NCKIPSD, HLA-F-AS1, FAAP100, PLEKHA7, GPS1, VGLL4, HMGA1P8, BID, TEX264, PXYLP1, RAPGEF5, USP18, F12, CIMAP2, KIF13B, STOML1, PRO0611, KCP, SOX7, DBNL, BCL7B, EIF4H,
SLC45A3, SUPT20H, TNFRSF10C, S1PR2, METTL26, IP6K1, FBXO41, ARHGEF3, STEAP3, SAMHD1, TMC6, AMH, PMAIP1, TLDC2, SYTL4, RASA4B, ZNF275, XYLT2, ZNF19, PMEL, MPG, KCNJ5-AS1, RAB11B-AS1, RASL11B, INPP5B,
PICK1, LOC374443, SMKR1, CBARP, ATRIP, BUD23, IMPDH2, SH3BGRL2, STK26, SLCO4A1, ZDHHC1, TMCO4, PDE2A, CCDC181, PIH1D1, PGAP6, CORO7, IDS, ABHD14A-ACY1, UBALD2, RASGRP3, DYNLT4, ZMYND15, AP1B1, EEPD1,
RPL18, PARP8, ARL15, PLEKHB1, SNORA57, LETM2, NUDT18, PTCD1, TMEM86A, TRAPPC12, TMEM191A, CNIH3, ATF7IP, SLC29A1, RGMB-AS1, CDK18, RASGRF1, THOC7, ARHGEF2, NHSL1-AS1, OGFOD3, RGS10, TMCC3, DNAAF5, ARPC1B,
CAMTA2, OAZ1, FIS1, MIR3615, NPR2, CORO7-PAM16, MIR639, SH3BP1, MANF, PHC3, MAPK12, FAM149B1, IMMP2L, MAP1S, NDUFB8, RRP9, POLL, DUSP7, PTPN7, B3GNT2, ARHGEF16, SAMD12, TOMM40L, DYRK4, AK4,
PRPF40B, PKD1L3, NHSL1, SDCBP2, RHOA, RIGI, DNM1P35, LOC100507419, CYP27A1, SNX11, TMEM121B, CCDC62, MGC16275, RAB29, SLC25A26, NBEAL2, SLC25A23, VAMP5, ETV6, CIRBP, ARHGAP1, SHISA5, DCP1B, FDXR, KHK,
PLXNA3, ARFRP1, SMARCC1, SYNGR2, ASPHD2, SPATA13, SNRK, STK39, PLCB2, LRBA, LGALS9, HDAC9, HPX, TBC1D30, GMPR, LOC100289495, TMEM74B, PRMT1, UTP3, COMT, LRRC45, ACY1, DALRD3, IFIH1, FBXO16,
TICAM1, CC2D1A, RNASET2, GMDS-DT, LOC283588, MON1A, CDKN1C, GSAP, NPRL2, NFE2L3, RNF123, INKA1, SLC39A11, FAAHP1, SLC25A1, FLNB, SNORD19, EML3, STOML2, SFXN2, SH3BP2, LRRC61, MED12L, IQGAP2, TRIM62,
TXK, LIPE, BCL2L15, PLAAT4, TDRD7, PLEKHG5, C10orf95, FAM53B, NDUFAF3, TMEM51-AS1, TNIK, RPS15, TNIP1, RRP7A, WDR54, PRELID2, ARIH2, SLC22A1, FBXW4, HLA-F, GOLGA7B, SRGAP3, DYNLT3, SF3A2, AASS,
RGS5, TMEM179B, HEATR5B, TREX1, TRIM8, MFSD6, ACTR3C, CSK, HOXA3, MORC3, TNKS2-DT, CCDC51, TNFRSF25, KREMEN2, RELL2, LINC00265, C10orf95-AS1, IKBKE, CLIC2, RPL10A, FZD3, STRA13, PSMB10, TEC, ZFYVE27,
IRAK4, CSKMT, MLST8, HCLS1, AGGF1, C17orf107, METTL2B, SCAMP2, BTN2A2, ARHGEF10L, SCCPDH, PLSCR3, INTS5, ADCY3, MIF, B4GALNT3, EXOSC7, TSPAN5, FUT8-AS1, HPCA, RPL22L1, PYROXD2, F2RL1, BMAL2, SACK1E,
MBNL3, ELP6, CCDC146, PRR5-ARHGAP8, BATF2, LMO7, PLCE1, PYM1, SIDT1, TMEM229B, BEND7, TBC1D1, PDAP1, MIF-AS1, DYDC2, TEF, C19orf25, DOP1B, ADAM19, WDR82, SSPN, SEPTIN8, STING1, SPOP, MED16,
MOB3C, CCDC57, MCTS2, MIR4761, MGAT5, IL12RB2, PLCH2, EPS8, CCDC71, ZSWIM4, SHMT2, WDR33, C1orf21, PRR14, TBX19, NSL1, RNF125, NFKBIE, CAPN1, SAMD10, GNB2, SYNJ2, TMEM256-PLSCR3, RFC2, KCTD17,
PFKFB4, SLC37A4, MYO6, CORO1A, SLC37A1, RTCB, LOC100133091, PRR15L, ATP6V0B, PLAC8L1, STRN, CARM1, HERC2P10, SUSD2, SH2B2, EXPH5, ASL, N4BP2L1, DNAJC18, MAN2B1, TRABD, MARCHF9, HIVEP3, NIPAL3, IFT46,
TMEM88, EOLA1, RTKN, GPR160, PNPO, MYL6B, RND1, MIR4271, OCLN, PCNX2, HPRT1, PDE12, DEAF1, GNAI2, ABHD14A, RPL23P8, YIPF2, APLF, SNORD42B, SMARCC2, ICOSLG, HIP1, CNKSR3, NR3C2, TPI1,
RBPMS, AMBRA1, DHX30, IL15RA, WDR6, ANK1, MAP3K11, ACSS1, RANGRF, NPC1L1, TMC8, MRPL38, GASK1B

Gene set: NCI-H2172
disease: non-small cell lung cancer (Cell Line Ontology, CLO_0008061)
